# E2F8 (E2F transcription factor 8)

Organism: Homo sapiens
Source: ChEA3 tissue library, prostate
Content: genes co-expressed with the factor in samples of this tissue

Co-expressed genes (300):
MCM10 HJURP CDCA2 FBXO5 EXO1 KIF4A DDIAS FANCI BUB1B NUSAP1 TPX2 PLK4 RRM2 FEN1 CDC6 SHCBP1 CKAP2L SPDL1 CCNA2 INCENP NDC80 ARHGAP11A CHEK1 MELK ERCC6L
CDC25A DIAPH3 CDCA5 NCAPG CDC45 NCAPH GTSE1 RFC2 RRM1 NCAPG2 KIF11 MYBL2 NEIL3 TCF19 SMC4 KPNA2 DBF4 DTL TICRR MASTL SKA3 PRIM1 WDHD1 PRC1 LMNB1
HASPIN KIFC1 CKAP2 KIF14 AURKA ZNF367 ASF1B SGO2 RACGAP1 RFC4 KIF20A FOXM1 CEP55 KIF20B CDC25C BUB1 PLK1 CHAF1A BIRC5 KIF24 TTK PCNA HMMR RBL1 MCM6
E2F7 WDR76 NCAPD2 KIF23 CENPI KIF18B SMC2 TIPIN DNMT1 SKA2 POLQ ECT2 BRCA1 MTHFD1 SSRP1 GINS1 ESCO2 RAD51 DSCC1 TYMS TOPBP1 CIP2A MKI67 MCM4 KIF15
RFC5 ANLN E2F1 STIL RAD51AP1 DHFR KIF18A DEPDC1B KNSTRN PA2G4 ESPL1 PSMC3IP PBK TAF5 CENPF EZH2 BLM CENPE CCNE2 SPAG5 CDCA8 MIS18A DNA2 CENPU CENPO
POLE3 CCNB2 C4orf46 CLSPN CENPA TACC3 KIF2C CDT1 POLD3 CCNB1 ZWINT CKAP5 KNL1 UBR7 SACK1D MTFR2 TIMELESS RFC3 MGME1 PRR11 TROAP POLA2 CDK2 ZW10 SUPT16H
RAD54B DEK AURKB RP11-564D11.3 HAUS6 CENPH FANCB NUF2 H2AX SGO1 HIRIP3 RFWD3 CDCA3 TUBB ZWILCH HNRNPM SKP2 TSR1 LIN9 FBXO45 TUBG1 MCM7 MAD2L1 RMI2 PTTG1
CDKN3 CDK1 ALYREF MCMBP TMEM97 CCT6A SLC25A19 BRIP1 KPNB1 CCNF BRCA2 ARHGAP19 MCM2 MRM2 ZNF887P UBE2C TEDC2 NPM1 BRIX1 FANCA OIP5 GMPS VRK1 CSTF2 BUB3
SCML2 SLF1 DDX21 NDC1 USP1 UHRF1 CCT5 TOP2A CNOT9 COX10 DCK CPSF3 PARP2 HNRNPAB NABP2 NEK2 SMC1A FARSB FANCM RP11-424C20.2 CENPQ RNASEH2A FIGNL1 PPM1G DLAT
WRAP53 EME1 GTPBP4 TK1 PSMG1 TRIM59 PARP1 SET FADS1 NOL11 UCK2 NETO2 CDC20 HNRNPF MAK16 TFRC TRIP13 ANP32B PARPBP LRR1 CDC7 SUV39H1 GAS2L3 FANCD2 RHNO1
POC1A CACYBP PTMA SPC24 CENPM PDAP1 NUP205 DHX33 FANCG HMGB2 PKMYT1 SAC3D1 CIT DTYMK ASPM RMI1 SKA1 CBX1 C9orf40 ZFP91 RRS1 DEPDC1 PSMC3 NOLC1 ACTL6A
EIF2S2 MCM3 NUP88 TUBA1B ATAD2 POLR1B CCDC86 GPR19 PIMREG CHCHD4 ORC1 SF3B2 C18orf54 TCOF1 NOP14 NUP155 AC243687.1 CDC23 PPAT TMPO CDCA7L SAPCD2 BAZ1B CSTF1 TIMM8A
